Compound: bis-triazole derivative 10
Species: Homo sapiens
Database: Probes & Drugs

Targets (5):
- F10 (coagulation factor X): biochemical pActivity 6.69
- F2 (coagulation factor II, thrombin): biochemical pActivity 5.2
- KLKB1 (kallikrein B1): biochemical pActivity 8.62
- PLG (plasminogen): inhibitor; biochemical pActivity 9.1
- PROC (protein C, inactivator of coagulation factors Va and VIIIa): biochemical pActivity 5.52
